Term: ulcerative colitis
Species: Homo sapiens
Database: DISEASES (Jensen lab), knowledge channel; confidence from 1 to 5
Description: A colitis that is predominantly confined to the mucosa located in colon and includes characteristic ulcers, or open sores.
Identifier: DOID:8577
Synonyms: colitis gravis; Idiopathic Proctocolitis; inflammatory bowel disease, ulcerative colitis type
Parent terms: is a autoimmune disease of gastrointestinal tract; is a colitis; is a primary immunodeficiency disease

Genes annotated directly: confidence 5, MedlinePlus (6):
- ABCB1 (ATP binding cassette subfamily B member 1)
- IL10RA (interleukin 10 receptor subunit alpha)
- IL10RB (interleukin 10 receptor subunit beta)
- IL23R (interleukin 23 receptor)
- IRF5 (interferon regulatory factor 5)
- PTPN2 (protein tyrosine phosphatase non-receptor type 2)
